Organism: Homo sapiens
Source: miEAA, miRPathDB Reactome mature

microRNAs (3):
- hsa-miR-100-5p
- hsa-miR-331-3p
- hsa-miR-671-5p

microRNA set: 2-LTR circle formation
